Organism: Homo sapiens
Source: Gene Ontology annotations
Aspect: biological process
Evidence codes: IDA direct assay

Genes annotated directly (1):
- OTUD4 (OTU deubiquitinase 4): involved in, IDA PMID:25944111

Further genes annotated to more specific terms (2):
- PARK7 (Parkinsonism associated deglycase)
- UBXN1 (UBX domain protein 1)

GO term: regulation of protein K48-linked deubiquitination
Any process that modulates the frequency, rate or extent of protein K48-linked deubiquitination.
Identifier: GO:1903093
Parent terms: is a regulation of protein deubiquitination
Regulates: regulates protein K48-linked deubiquitination
Child terms with annotated genes: negative regulation of protein K48-linked deubiquitination (2)
